hereditary spastic paraplegia 2
Danio rerio, Alliance of Genome Resources disease annotations

A hereditary spastic paraplegia that has material basis in mutation in the PLP1 gene on chromosome Xq22.2.

Identifier: DOID:0110773
Synonyms: spastic paraplegia 2; spastic paraplegia type 2; SPG2; SPPX2; X-linked spastic paraplegia 2
Parent terms: is a X-linked recessive disease; is a hereditary spastic paraplegia
Evidence codes: IEA electronic annotation

Associated genes (2):
- plp1a (proteolipid protein 1a): implicated via orthology, IEA based on PLP1 (Hsa), Plp1 (Mmu)
- plp1b (proteolipid protein 1b): implicated via orthology, IEA based on PLP1 (Hsa), Plp1 (Mmu)
